Organism: Mus musculus
Source: Enrichr library MGI Mammalian Phenotype Level 4 2024
Set type: genes associated with a phenotype
Resource: http://www.informatics.jax.org/

Genes (35):
- Prm2 (protamine 2)
- Lrrc46 (leucine rich repeat containing 46)
- Ggt1 (gamma-glutamyltransferase 1)
- Tssk3 (testis-specific serine kinase 3)
- Drc1 (dynein regulatory complex subunit 1)
- Trip13 (thyroid hormone receptor interactor 13)
- Meig1 (meiosis expressed gene 1)
- Prm1 (protamine 1)
- Cfap69 (cilia and flagella associated protein 69)
- Armc3 (armadillo repeat containing 3)
- Cfap43 (cilia and flagella associated protein 43)
- Dnah2 (dynein, axonemal, heavy chain 2)
- Spag17 (sperm associated antigen 17)
- Golga2 (golgin A2)
- Cfap57 (cilia and flagella associated protein 57)
- Armc2 (armadillo repeat containing 2)
- Arl2bp (ADP-ribosylation factor-like 2 binding protein)
- Ttll1 (tubulin tyrosine ligase-like 1)
- Sirt1 (sirtuin 1)
- Acrbp (proacrosin binding protein)
- Cfap65 (cilia and flagella associated protein 65)
- Dnaaf5 (dynein, axonemal assembly factor 5)
- Dnah10 (dynein, axonemal, heavy chain 10)
- AU040320 (expressed sequence AU040320)
- Fbxo7 (F-box protein 7)
- Septin4 (septin 4)
- Prss50 (serine protease 50)
- Cetn1 (centrin 1)
- Dnah8 (dynein, axonemal, heavy chain 8)
- Galnt3 (polypeptide N-acetylgalactosaminyltransferase 3)
- Mlxipl (MLX interacting protein-like)
- Iqcg (IQ motif containing G)
- Poc1b (POC1 centriolar protein B)
- Drc7 (dynein regulatory complex subunit 7)
- Mns1 (meiosis-specific nuclear structural protein 1)

Set: Immotile Sperm MP:0020869
